Organism: Caenorhabditis elegans
Source: WormEnrichr library PPI Hubs BioGRID 2018
Set type: interaction partners of the named gene

Genes (12):
mom-4 atn-1 vha-2 akt-2 sta-1 klc-2 uso-1 sli-1 F08G2.5 rpn-10 mig-5 pqn-54

Gene set: rpl-7
